# GOBP_ENDOSOME_ORGANIZATION

Organism: Mus musculus
Source: MSigDB 2026.2.Mm, GO biological process

endosome organization

Members (82):
- Aktip (AKT interacting protein)
- Als2 (alsin Rho guanine nucleotide exchange factor)
- Als2cl (ALS2 C-terminal like)
- Anxa8 (annexin A8)
- Aqp11 (aquaporin 11)
- Arfgef2 (ARF guanine nucleotide exchange factor 2)
- Bloc1s6 (biogenesis of lysosomal organelles complex-1, subunit 6, pallidin)
- Cc2d1a (coiled-coil and C2 domain containing 1A)
- Chmp1a (charged multivesicular body protein 1A)
- Chmp1b (charged multivesicular body protein 1B)
- Chmp1b2 (charged multivesicular body protein 1B2)
- Chmp2a (charged multivesicular body protein 2A)
- Chmp2b (charged multivesicular body protein 2B)
- Chmp3 (charged multivesicular body protein 3)
- Chmp4b (charged multivesicular body protein 4B)
- Chmp4c (charged multivesicular body protein 4C)
- Chmp5 (charged multivesicular body protein 5)
- Chmp6 (charged multivesicular body protein 6)
- Chmp7 (charged multivesicular body protein 7)
- Coro1c (coronin, actin binding protein 1C)
- Cyth2 (cytohesin 2)
- Dnajc13 (DnaJ heat shock protein family (Hsp40) member C13)
- Dnm1 (dynamin 1)
- Exoc8 (exocyst complex component 8)
- Fasl (Fas ligand)
- Fhip1b (FHF complex subunit HOOK interacting protein 1B)
- Hook1 (hook microtubule tethering protein 1)
- Hook2 (hook microtubule tethering protein 2)
- Hook3 (hook microtubule tethering protein 3)
- Lamtor1 (late endosomal/lysosomal adaptor, MAPK and MTOR activator 1)
- Laptm4b (lysosomal-associated protein transmembrane 4B)
- Micall2 (MICAL-like 2)
- Pheta1 (PH domain containing endocytic trafficking adaptor 1)
- Pheta2 (PH domain containing endocytic trafficking adaptor 2)
- Pi4k2a (phosphatidylinositol 4-kinase type 2 alpha)
- Pi4k2b (phosphatidylinositol 4-kinase type 2 beta)
- Pik3c3 (phosphatidylinositol 3-kinase catalytic subunit type 3)
- Pld3 (phospholipase D family member 3)
- Pld4 (phospholipase D family member 4)
- Plekhf1 (pleckstrin homology and FYVE domain containing 1)
- Plekhf2 (pleckstrin homology and FYVE domain containing 2)
- Prkn (parkin RBR E3 ubiquitin protein ligase)
- Rab11a (RAB11A, member RAS oncogene family)
- Rab27a (RAB27A, member RAS oncogene family)
- Rab5b (RAB5B, member RAS oncogene family)
- Rab5c (RAB5C, member RAS oncogene family)
- Rilp (Rab interacting lysosomal protein)
- Rnasek (ribonuclease, RNase K)
- Rnf26 (ring finger protein 26)
- Rnf26rt (ring finger protein 26, retrotransposed)
- Snf8 (SNF8, ESCRT-II complex subunit, homolog (S. cerevisiae))
- Snx1 (sorting nexin 1)
- Snx10 (sorting nexin 10)
- Snx3 (sorting nexin 3)
- Snx33 (sorting nexin 33)
- Snx5 (sorting nexin 5)
- Sqstm1 (sequestosome 1)
- Stam (signal transducing adaptor molecule (SH3 domain and ITAM motif) 1)
- Stam2 (signal transducing adaptor molecule (SH3 domain and ITAM motif) 2)
- Stx12 (syntaxin 12)
- Stx6 (syntaxin 6)
- Stx7 (syntaxin 7)
- Synj1 (synaptojanin 1)
- Tmcc1 (transmembrane and coiled coil domains 1)
- Tmem127 (transmembrane protein 127)
- Tmem9 (transmembrane protein 9)
- Tom1 (target of myb1 trafficking protein)
- Ubr4 (ubiquitin protein ligase E3 component n-recognin 4)
- Usp50 (ubiquitin specific peptidase 50)
- Usp8 (ubiquitin specific peptidase 8)
- Vamp4 (vesicle-associated membrane protein 4)
- Vps11 (VPS11, CORVET/HOPS core subunit)
- Vps18 (VPS18 CORVET/HOPS core subunit)
- Vps33b (vacuolar protein sorting 33B)
- Vps37b (vacuolar protein sorting 37B)
- Vps37c (vacuolar protein sorting 37C)
- Vps4a (vacuolar protein sorting 4A)
- Vps4b (vacuolar protein sorting 4B)
- Vti1a (vesicle transport through interaction with t-SNAREs 1A)
- Washc1 (WASH complex subunit 1)
- Washc4 (WASH complex subunit 4)
- Washc5 (WASH complex subunit 5)

Exact source: GO:0007032
